Organism: Caenorhabditis elegans
Source: WormEnrichr library GO Cellular Component GeneRIF
Set type: genes linked to the term through PubMed papers that mention both

Genes (27):
- bub-1 (Mitotic checkpoint serine/threonine-protein kinase bub-1)
- bub-3 (Mitotic checkpoint protein bub-3)
- cdk-1 (Cyclin-dependent kinase 1)
- cec-4 (Chromo domain-containing protein cec-4)
- dhc-1 (Dynein heavy chain, cytoplasmic)
- glh-1 (ATP-dependent RNA helicase glh-1)
- gsp-2 (Serine/threonine-protein phosphatase PP1-beta)
- ham-3 (SWI/SNF chromatin-remodeling accessory subunit 1)
- lis-1 (Lissencephaly-1 homolog)
- lmn-1 (Lamin-1)
- mdf-1 (uncharacterized protein)
- mdf-2 (HORMA domain-containing protein;Mitotic spindle assembly checkpoint protein MAD2A)
- mel-28 (Protein mel-28)
- met-2 (Histone-lysine N-methyltransferase met-2)
- mut-14 (RNA helicase)
- mut-16 (MUTator)
- nhr-60 (Nuclear hormone receptor family member nhr-60)
- npp-16 (Nuclear pore complex protein npp-16)
- pgl-1 (Guanyl-specific ribonuclease pgl-1)
- pot-1 (Protection of telomeres homolog 1)
- puf-8 (PUM-HD domain-containing protein)
- set-25 (Histone-lysine N-methyltransferase set-25)
- smut-1 (Synthetic MUTator)
- sun-1 (Sun domain-containing protein 1)
- swsn-2.2 (SWI/SNF chromatin-remodeling accessory subunit 2)
- tcc-1 (Ribosome-binding protein 1)
- tcer-1 (Transcription elongation regulator 1;WW domain-containing protein)

Gene list: nuclear periphery (GO:0034399)
